PMC7553275-ppat.1008851.s008.xlsx-UP Expec Genes overlap-Unique To Jejunum
Homo sapiens, Enrichr library Rummagene signatures

Study: PMC7553275
Set type: gene sets mined from supplementary tables of open-access papers
Resource: https://rummagene.com/

Labelled up (172):
LRRC32 CTTNBP2NL RAB5C PAK2 SWAP70 UBAC2 DYNLT2 CARS1 LAMTOR4 MSX1 FOXJ3 MED30 ZNRD2 NOD2 SLC25A22 TRIQK RAB2B EHD1 VEZF1 WAC TRIM54 BSG NUP58 TAT GDF15
PER3 RPS6KA5 RTF1 AFTPH AFF4 CELF1 SCARB2 RILPL2 WNT7B MBNL2 SMN1 GTPBP1 DDX19B WDR26 KCMF1 SHF QTRT1 DTX2 ATF4 ARID4B AGFG1 PTTG1IP YTHDF3 VAPA CACUL1
BCL2L12 KPNA4 MXI1 KMT2A B4GALT1 RTL8A PPP1R2P1 ATXN7 PFDN2 AIP DEDD2 RAB1A HYCC2 TAB2 BAG4 USP10 BACH1 NR1D2 RTL8B SENP5 ZNF207 UBALD1 AUH ETV3 UPK3A
ZMAT3 GABARAPL3 ACOX1 STEAP2 SMURF2 SYCE1L VMP1 CHMP3 AHR BTG1 SPRED2 RUNX1 FRMD3 PRPS2 DUSP8 EIF1 MLXIPL SCAMP1 ARIH1 RRAS2 POU2F1 DIAPH2 MMD SLC25A40 NCK1
RNF111 RAB26 RPS6KB1 BTG3 S100A3 KIAA1191 MRPL55 GAMT NFATC2 MAPK1IP1L RBM15 DCP1A ZNF639 BROX XAB2 PPP1R2B GRAMD1A CD40 RELB SLMAP LRRFIP2 FOSB CDKN2A THBS1 SIN3A
PSIP1 HDGF CSRNP1 NUCB1 GABARAPL1 WASL CAB39 CSF3 SKAP2 MOB2 EMD IKZF5 MEF2D NECAP2 HSF1 ALKBH7 JCAD PEMT NCOA7 RTL8C NR4A1 ARL8B FAM117B TRAF1 CXADR
PPP1R2 RARRES1 SDE2 TBC1D22B ARHGAP42 ZFP91 IMMP2L IER5 TPGS1 UBQLN2 CDK17 CD83 PTP4A2 TCEA1 RNF103-CHMP3 RHEB RAB7A FOXN3 YIPF4 MTHFD2 SELENOK SMN2
